Organism: Danio rerio
Source: Gene Ontology annotations
Aspect: biological process
Evidence codes: IMP mutant phenotype

Genes annotated directly (1):
- adamts16 (ADAM metallopeptidase with thrombospondin type 1 motif, 16): acts upstream of or within, IMP PMID:29625437

GO term: basement membrane disassembly
The controlled breakdown of the basement membrane in the context of a normal process such as imaginal disc eversion.
Identifier: GO:0034769
Parent terms: is a extracellular matrix disassembly; is a basement membrane organization
